# Smad6 (SMAD family member 6)

Organism: Mus musculus
Source: TFLink, small-scale evidence

Targets (5):
- Cdk6 (cyclin dependent kinase 6): inferred by curator [TRED, TRRUST]; PMID 17202159, 15254224, 29087512
- Col1a2 (collagen, type I, alpha 2): inferred by curator [TRRUST]; PMID 15498344, 29087512
- Id1 (inhibitor of DNA binding 1, HLH protein): inferred by curator [TRRUST]; PMID 14645520, 29087512
- Map3k7 (mitogen-activated protein kinase kinase kinase 7): inferred by curator [TRED, TRRUST]; PMID 10748100, 17202159, 29087512
- Runx1 (runt related transcription factor 1): inferred by curator [TRRUST]; PMID 17213321, 29087512
